# jugular ganglion TRPV2 neuron, peripheral nervous system

Organism: Homo sapiens
Source: Human Reference Atlas ASCT+B tables
Organ: peripheral nervous system
References: Atsumi (2020) https://doi.org/10.1016/j.tice.2020.101344; https://doi.org/10.1016/j.tice.2020.101344

Protein markers (1):
- TRPV2 (transient receptor potential cation channel subfamily V member 2)

Located in: superior vagus X ganglion (jugular ganglion)
